# leukemia inhibitory factor signaling pathway (GO:0048861)

Organism: Rattus norvegicus
Source: miEAA, GO Annotations indirect mature

microRNAs (1):
rno-miR-17-5p
